Relations of Homo sapiens LALBA in curated interaction databases, through Pathway Commons

LALBA interacts with B4GALT1 (BioGRID/HPRD) [PMID 11947697]; CRYAA (HPRD) [PMID 9346914]; CRYAB (BioGRID) [PMID 21152271]; H2BC21 (HPRD) [PMID 12888554]; H3C13 (BioGRID) [PMID 12888554]; H3C14 (BioGRID) [PMID 12888554]; H3C15 (BioGRID) [PMID 12888554]; HSPA8 (BioGRID) [PMID 20618441]; PIPOX (BioGRID) [PMID 33961781].